Organism: Homo sapiens
Source: Rat Genome Database disease ontology annotations
Evidence codes: IAGP association of genotype and phenotype

Genes annotated directly (1):
- ARPC5 (actin related protein 2/3 complex subunit 5): IAGP from OMIM

Disease: immunodeficiency 113
A primary immunodeficiency disease that is characterized by recurrent infections and usually show features of autoimmunity and autoinflammation, such as hemolytic anemia, thrombocytopenia, hepatosplenomegaly, leukocytosis, neutrophilia, and elevated acute phase reactants, and that has material basis in homozygous mutation in the ARPC5 gene on chromosome 1q25.
Identifier: DOID:0051056
Synonyms: IMMUNODEFICIENCY 113 WITH AUTOIMMUNITY AND AUTOINFLAMMATION
Parent terms: is a autosomal recessive disease; is a primary immunodeficiency disease
